Set: PMC4521418 F3
Species: Homo sapiens
Database: Enrichr library PFOCR Pathways 2023
Study: PMC4521418
Set type: genes read from a pathway figure of a published paper
Resource: https://pfocr.wikipathways.org/

Genes (18):
E2F1, ESR1, STAT1, NFYA, ATM, BRCA2, MSH2, RBBP8, BRCA1, ATF1-PS, PCNA, ATR, DDB2, IGF1, XPC, ATF1, IFNG, TERT
